# hypertrichotic osteochondrodysplasia Cantu type

Organism: Saccharomyces cerevisiae S288C
Source: Alliance of Genome Resources disease annotations
Evidence codes: IEA electronic annotation

An osteochondrodysplasia that is characterized by congenital hypertrichosis, neonatal macrosomia, and cardiomegaly.

Associated genes (2):
- VMR1 (putative ATP-binding cassette multidrug transporter VMR1): implicated via orthology, IEA based on ABCC9 (Hsa)
- YBT1 (bile acid-transporting ATPase YBT1): implicated via orthology, IEA based on ABCC9 (Hsa)

Identifier: DOID:0060569
Synonyms: Cantu syndrome; hypertrichosis-osteochondrodysplasia-cardiomegaly syndrome; hypertrichotic osteochondrodysplasia
Parent terms: is a osteochondrodysplasia; is a hypertrichosis; is a Cardiomegaly
